GO term: cAMP response element binding protein binding
Species: Caenorhabditis elegans
Database: Gene Ontology annotations
Description: Binding to a cAMP response element binding protein (a CREB protein).
Identifier: GO:0008140
Synonyms: 3',5' cAMP response element binding protein binding; 3',5'-cAMP response element binding protein binding; adenosine 3',5'-cyclophosphate response element binding protein binding; CREB binding; cyclic AMP response element binding protein binding
Parent terms: is a DNA-binding transcription factor binding
Aspect: molecular function
Evidence codes: IBA biological aspect of ancestor; IEA electronic annotation; IPI physical interaction

Genes annotated directly (1):
- crtc-1 (CREB-regulated transcription coactivator 1 homolog): enables, IPI with crh-1 PMID:21331044; IEA; IBA
